Organism: Homo sapiens
Source: Enrichr library lncHUB lncRNA Co-Expression
Set type: genes whose expression correlates most with the named gene across public RNA-seq samples
Resource: https://amp.pharm.mssm.edu/lnchub/

Genes (100):
- LCOR (ligand dependent nuclear receptor corepressor)
- SLC16A7 (solute carrier family 16 member 7)
- ELOA2 (elongin A2)
- ANKRD26 (ankyrin repeat domain 26)
- ZNF852 (zinc finger protein 852)
- TAS2R13 (taste 2 receptor member 13)
- INTS6 (integrator complex subunit 6)
- NFAT5 (nuclear factor of activated T cells 5)
- USF3 (upstream transcription factor family member 3)
- USP45 (ubiquitin specific peptidase 45)
- ZNF717 (zinc finger protein 717)
- ARL13A (ARF like GTPase 13A)
- DIP2C-AS1 (DIP2C antisense RNA 1)
- GARIN6 (golgi associated RAB2 interactor family member 6)
- MOB1B (MOB kinase activator 1B)
- SPATA31G1 (SPATA31 subfamily G member 1)
- BLTP1 (bridge-like lipid transfer protein family member 1)
- RC3H1 (ring finger and CCCH-type domains 1)
- TAS2R30 (taste 2 receptor member 30)
- ZNF484 (zinc finger protein 484)
- PRSS48 (serine protease 48)
- ANKRD36 (ankyrin repeat domain 36)
- GPR82 (G protein-coupled receptor 82)
- OR1B1 (olfactory receptor family 1 subfamily B member 1)
- ZNF91 (zinc finger protein 91)
- NHLRC2 (NHL repeat containing 2)
- KCNRG (potassium channel regulator)
- ERCC6L2 (ERCC excision repair 6 like 2)
- ZBED6 (zinc finger BED-type containing 6)
- MAP3K2 (mitogen-activated protein kinase kinase kinase 2)
- ZNF587B (zinc finger protein 587B)
- TAS2R19 (taste 2 receptor member 19)
- ZNF283 (zinc finger protein 283)
- TRIM13 (tripartite motif containing 13)
- TYW5 (tRNA-yW synthesizing protein 5)
- SPDYE16 (speedy/RINGO cell cycle regulator family member E16)
- PUS7L (pseudouridine synthase 7 like)
- TAS2R4 (taste 2 receptor member 4)
- UBN2 (ubinuclein 2)
- CD200R1L (CD200 receptor 1 like)
- ADAM20 (ADAM metallopeptidase domain 20)
- INO80D (INO80 complex subunit D)
- ZNF460 (zinc finger protein 460)
- ZBTB37 (zinc finger and BTB domain containing 37)
- BRAF (B-Raf proto-oncogene, serine/threonine kinase)
- NOTCH2NLA (notch 2 N-terminal like A)
- ZNF891 (zinc finger protein 891)
- RNF152 (ring finger protein 152)
- FSIP2 (fibrous sheath interacting protein 2)
- SHPRH (SNF2 histone linker PHD RING helicase)
- LPP (LIM domain containing preferred translocation partner in lipoma)
- OCLM
- WDR74 (WD repeat domain 74)
- TAS2R3 (taste 2 receptor member 3)
- HAPSTR1 (HUWE1 associated protein modifying stress responses)
- SPDYE5 (speedy/RINGO cell cycle regulator family member E5)
- GPR52 (G protein-coupled receptor 52)
- PHC3 (polyhomeotic homolog 3)
- TAS2R50 (taste 2 receptor member 50)
- TAS2R31 (taste 2 receptor member 31)
- SPDYE1 (speedy/RINGO cell cycle regulator family member E1)
- BRWD1 (bromodomain and WD repeat domain containing 1)
- OR1L4 (olfactory receptor family 1 subfamily L member 4)
- PBOV1 (prostate and breast cancer overexpressed 1)
- ANKAR (ankyrin and armadillo repeat containing)
- ZNF518A (zinc finger protein 518A)
- RO60 (Ro60, Y RNA binding protein)
- POU5F2 (POU domain class 5, transcription factor 2)
- NEBL (nebulette)
- KRABD5 (KRAB domain containing 5)
- PLCZ1 (phospholipase C zeta 1)
- GDAP2 (ganglioside induced differentiation associated protein 2)
- DGKH (diacylglycerol kinase eta)
- GCNT7 (glucosaminyl (N-acetyl) transferase family member 7)
- TAS2R46 (taste 2 receptor member 46)
- SNX13 (sorting nexin 13)
- PLEKHA3 (pleckstrin homology domain containing A3)
- OR1L6 (olfactory receptor family 1 subfamily L member 6)
- BIRC6 (baculoviral IAP repeat containing 6)
- GLIPR1L1 (GLIPR1 like 1)
- CCDC144A (coiled-coil domain containing 144A)
- KMT2C (lysine methyltransferase 2C)
- N4BP2L2 (NEDD4 binding protein 2 like 2)
- ACTR3C (actin related protein 3C)
- MBD5 (methyl-CpG binding domain protein 5)
- ALMS1 (ALMS1 centrosome and basal body associated protein)
- ZNF493 (zinc finger protein 493)
- ANKRD36B (ankyrin repeat domain 36B)
- VPS13A (vacuolar protein sorting 13 homolog A)
- BRWD3 (bromodomain and WD repeat domain containing 3)
- SLC9C1 (solute carrier family 9 member C1)
- DGKI (diacylglycerol kinase iota)
- GPR18 (G protein-coupled receptor 18)
- ZNF782 (zinc finger protein 782)
- SPMIP2 (sperm microtubule inner protein 2)
- GJA9 (gap junction protein alpha 9)
- CCDC7 (coiled-coil domain containing 7)
- ANKRD61 (ankyrin repeat domain 61)
- ZBTB20 (zinc finger and BTB domain containing 20)
- CCSER1 (coiled-coil serine rich protein 1)

Gene set: LNX1-AS1
